Organism: Homo sapiens
Source: DSigDB
Evidence: PubChem bioassay activity

Targets (7):
- ATXN2 (ataxin 2): Potency 28.1838 uM
- GFER (growth factor, augmenter of liver regeneration)
- TDP1 (tyrosyl-DNA phosphodiesterase 1): Potency 18.3564 uM
- KCNK9 (potassium two pore domain channel subfamily K member 9)
- GAA (alpha glucosidase): Potency 35.4813 uM
- CACNA1H (calcium voltage-gated channel subunit alpha1 H)
- SLC5A7 (solute carrier family 5 member 7): IC50 12.0226 uM

Compound: Honokiol
